Organism: Homo sapiens
Source: IntOGen compendium of mutational cancer drivers

Drivers (1):
- RB1 (RB transcriptional corepressor 1): loss of function, (42% of 31 samples, PEDCBIOP_WXS_RB_PRY)

Gene list: Driver genes in RBL
Parent terms: is a Cancer driver genes, all tumour types
